# nuclear cap binding complex

Organism: Homo sapiens
Source: Gene Ontology annotations
Aspect: cellular component
Evidence codes: IBA biological aspect of ancestor; IDA direct assay; IEA electronic annotation; IPI physical interaction

A conserved heterodimeric protein complex that binds to the 5' terminal cap structure m7G(5')ppp(5')N of nascent eukaryotic RNA polymerase II transcripts such as pre-mRNA and U snRNA. The consists of proteins known as CBP20 and CBP80, binds to cap structures in the nucleus, and is involved in pre-mRNA splicing, 3'-end formation, and RNA nuclear export.

Genes annotated directly (4):
- NCBP1 (nuclear cap binding protein subunit 1): part of, IDA PMID:12434151; IPI PMID:26382858; IDA PMID:7651522; IPI PMID:8069914; 3 more
- NCBP2 (nuclear cap binding protein subunit 2): part of, IDA PMID:12434151; IDA PMID:7651522; IPI PMID:8069914; IDA PMID:9342333; 2 more
- NCBP2L (nuclear cap binding protein subunit 2 like): part of, IEA; IBA
- NCBP3 (nuclear cap binding subunit 3): part of, IPI PMID:26382858

Identifier: GO:0005846
Synonyms: nuclear CBC
Parent terms: is a RNA cap binding complex
